Disease: anaplastic large cell lymphoma
Species: Xenopus tropicalis
Database: Alliance of Genome Resources disease annotations
Description: A non-Hodgkin lymphoma involving aberrant T-cells.
Identifier: DOID:0050744
Synonyms: anaplastic large-cell lymphomas; CD30+ Anaplastic Large Cell Lymphoma; CD30 Positive Anaplastic Large Cell Lymphoma; Ki 1 Lymphoma; Ki-1 Lymphomas; Lymphoma, Large-Cell, Ki-1
Parent terms: is a T-cell non-Hodgkin lymphoma
Evidence codes: IEA electronic annotation

Associated genes (2):
- irf4 (interferon regulatory factor 4): implicated via orthology, IEA based on IRF4 (Hsa)
- junb (jun B proto-oncogene): marker via orthology, IEA based on JUNB (Hsa)
